Gene list: Laminated body
Species: Homo sapiens
Database: Enrichr library Jensen COMPARTMENTS
Set type: proteins located in a subcellular compartment
Resource: http://compartments.jensenlab.org/

Genes (101):
- ABCB11 (ATP binding cassette subfamily B member 11)
- ABCC2 (ATP binding cassette subfamily C member 2)
- AKAP13 (A-kinase anchoring protein 13)
- ATR (ATR checkpoint kinase)
- BCL10 (BCL10 immune signaling adaptor)
- BCL3 (BCL3 transcription coactivator)
- BCO1 (beta-carotene oxygenase 1)
- BEST1 (bestrophin 1)
- BNC1 (basonuclin zinc finger protein 1)
- BORA (BORA aurora kinase A activator)
- BRSK2 (BR serine/threonine kinase 2)
- C19orf48P (chromosome 19 open reading frame 48, pseudogene)
- C1R (complement C1r)
- CAPN1 (calpain 1)
- CARD16 (caspase recruitment domain family member 16)
- CBL (Cbl proto-oncogene)
- CDC14A (cell division cycle 14A)
- CDC20 (cell division cycle 20)
- CDC23 (cell division cycle 23)
- CDC34 (cell division cycle 34, ubiquitin conjugating enzyme)
- CDC45 (cell division cycle 45)
- CDC5L (cell division cycle 5 like)
- CDC6 (cell division cycle 6)
- CDC7 (cell division cycle 7)
- CDK1 (cyclin dependent kinase 1)
- CDT1 (chromatin licensing and DNA replication factor 1)
- CEP170 (centrosomal protein 170)
- CFL2 (cofilin 2)
- CFP (complement factor properdin)
- CHEK2 (checkpoint kinase 2)
- CHKA (choline kinase alpha)
- CLTB (clathrin light chain B)
- CMAS (cytidine monophosphate N-acetylneuraminic acid synthetase)
- CP (ceruloplasmin)
- CPE (carboxypeptidase E)
- CREM (cAMP responsive element modulator)
- CTRC (chymotrypsin C)
- DBF4 (DBF4-CDC7 kinase regulatory subunit)
- DCLK3 (doublecortin like kinase 3)
- DYRK1A (dual specificity tyrosine phosphorylation regulated kinase 1A)
- F11R (F11 receptor)
- F2 (coagulation factor II, thrombin)
- FA2H (fatty acid 2-hydroxylase)
- FBXW7 (F-box and WD repeat domain containing 7)
- FGR (FGR proto-oncogene, Src family tyrosine kinase)
- FLI1 (Fli-1 proto-oncogene, ETS transcription factor)
- FOXG1 (forkhead box G1)
- GPR15 (G protein-coupled receptor 15)
- GREM2 (gremlin 2, DAN family BMP antagonist)
- GSTZ1 (glutathione S-transferase zeta 1)
- HAND2 (heart and neural crest derivatives expressed 2)
- HAVCR1 (hepatitis A virus cellular receptor 1)
- HDAC3 (histone deacetylase 3)
- HDAC8 (histone deacetylase 8)
- HECA (HECA ribonucleoprotein granule regulator)
- HERC2 (HECT and RLD domain containing E3 ubiquitin protein ligase 2)
- HK1 (hexokinase 1)
- IGBP1 (immunoglobulin binding protein 1)
- INSIG1 (insulin induced gene 1)
- KEL (Kell metallo-endopeptidase (Kell blood group))
- LIG3 (DNA ligase 3)
- LOX (lysyl oxidase)
- LRBA (LPS responsive beige-like anchor protein)
- MCM2 (minichromosome maintenance complex component 2)
- MCM4 (minichromosome maintenance complex component 4)
- MCM5 (minichromosome maintenance complex component 5)
- MCM7 (minichromosome maintenance complex component 7)
- MLX (MAX dimerization protein MLX)
- MMADHC (metabolism of cobalamin associated D)
- MYRF (myelin regulatory factor)
- NIM1K (NIM1 serine/threonine protein kinase)
- NME1-NME2 (NME1-NME2 readthrough)
- NRL (neural retina leucine zipper)
- PDXP (pyridoxal phosphatase)
- PHC3 (polyhomeotic homolog 3)
- PIM1 (Pim-1 proto-oncogene, serine/threonine kinase)
- PLK1 (polo like kinase 1)
- PLOD1 (procollagen-lysine,2-oxoglutarate 5-dioxygenase 1)
- POMC (proopiomelanocortin)
- POMGNT1 (protein O-linked mannose N-acetylglucosaminyltransferase 1 (beta 1,2-))
- PPP3R1 (protein phosphatase 3 regulatory subunit B, alpha)
- PPT1 (palmitoyl-protein thioesterase 1)
- PTPA (protein phosphatase 2 phosphatase activator)
- PYDC1 (pyrin domain containing 1)
- RAD17 (RAD17 checkpoint clamp loader component)
- RAD9A (RAD9 checkpoint clamp component A)
- REM1 (RRAD and GEM like GTPase 1)
- RHAG (Rh associated glycoprotein)
- RIC3 (RIC3 acetylcholine receptor chaperone)
- RNF217-AS1 (RNF217 antisense RNA 1)
- S100G (S100 calcium binding protein G)
- SELPLG (selectin P ligand)
- SLC25A46 (solute carrier family 25 member 46)
- SPTA1 (spectrin alpha, erythrocytic 1)
- SUPT16H (SPT16 homolog, facilitates chromatin remodeling subunit)
- SWI5 (SWI5 homologous recombination repair protein)
- TCN2 (transcobalamin 2)
- TRIM37 (tripartite motif containing 37)
- UBE2I (ubiquitin conjugating enzyme E2 I)
- WEE1 (WEE1 G2 checkpoint kinase)
- YOD1 (YOD1 deubiquitinase)
